# FOSB (FosB proto-oncogene, AP-1 transcription factor subunit)

Organism: Homo sapiens
Source: ChEA3 tissue library, pancreas
Content: genes co-expressed with the factor in samples of this tissue

Co-expressed genes (300):
EGR1, FOS, MPPED1, JUN, NR4A1, IER2, OR5M10, ATF3, DUSP1, NPAS4, WNT6, PAX7, BTG2, WBP1LP10, EGR3, CARTPT, TFAP2B, DMRTA2, CCNL1, CDKN1C, MAGEA3, PGLYRP3, HCAR2, MAGEA1, KLF4,
OR4R1P, GFRA3, GAGE12F, GAGE12G, IGKV1OR-3, AQP3, CTD-2345H1.1, AC023274.6, CSAG2, CDY1, SACK1C, FTCD, LYPD3, PPP1R2P4, MTCYBP20, STRIP2, KRTAP19-7, ZNF750, RP11-259P6.3, PBXIP1, OR5B21, HBEGF, AC138647.1, TRIB1, WSB1,
PTPRQ, BNIPL, MAGEA2, CYCSP6, KCNH6, PPP2R3B, CELSR2, RP11-149P14.1, RP11-702F3.2, PHF21B, NPW, SLC6A5, SPANXC, TTLL10, KDM6B, AACSP1, MAGEA6, RP11-568A7.1, KLF6, C2CD4C, NECTIN1, PRKCG, UVSSA, ARX, CLDN8,
KCNH8, GBP6, DUSP10, S100A2, TPCN1, CPZ, CCDC120, RPRM, RP11-799D4.1, TMEM190, RP11-680G24.1, SLC1A3, HIF3A, PIWIL1, SOX7, CSN1S1, FAR2P1, PTH1R, NRARP, POU3F4, UBR4, RP11-315O8.1, CAPNS2, F7, FAR2P4,
AADACP1, SOX15, GOLGA2P6, DOT1L, SLC37A2, RGPD5, RCBTB2P1, MCL1, TNFAIP3, CNPY1, CRB2, RGPD1, CELSR3, AMY2B, SEMA5B, KIF12, KRT19P3, PI4KAP2, HOXA10, CLCN6, EN1, CNTNAP3B, TJP2, SRRM2, MROH2A,
NDNF, OTOP3, PROC, MID1IP1, RAET1E, CST2, RASA4CP, FAM181A, EGR4, GSX2, ZFP36, STMN4, ZIC1, MAPK13, FGF11, RP11-216N14.5, PORCN, TINCR, ADAMTS20, LY6H, NHSL3, UNCX, KRT127P, CXCL2, ENPP7P13,
PLAG1, SCDP1, GPR50, HES5, ATP5F1AP1, SERPINB13, RYR1, AC096582.8, RFX2, CLCA4, AC234582.2, SETD5, ZNF710, NFRKB, FTH1P19, DNHD1, TTLL6, LDLR, OSBPL2, FBXW10B, GPR173, PIANP, CSRNP1, SYNGAP1, RP11-510M2.4,
TSC22D2, NR4A2, L3MBTL1, SVEP1, BCAM, OR5AW1P, VSX1, RNF217, ZC3H12A, HS3ST4, LBX1, PAX3, PGLYRP4, BTAF1, CLDN17, NEUROG1, SELE, AC087762.1, PKMP5, RRP7BP, NR1D1, CBARP, GADD45B, PPP1R15A, SIDT2,
CBX4, ACSL3, CPA1, CAMKV, RP11-206L10.2, KSR1, SMC1B, KCNT2, IGSF10, MIDEAS, IL38, KRT5, SLC44A5, PNMT, SLC2A1, ALDH3A1, FST, SLC5A9, CCDC162P, CNTN2, EGR2, SLC22A5, BCAS2P2, GOLGA6L4, RP4-669L17.8,
TINAGL1, OVGP1, AC114812.5, KCNN1, OR13Z1P, OR7E104P, KLF10, FGFBP1, EIF2S3B, ATP5MC1P6, PCSK9, RPL7AP26, GIPR, NEUROD4, VSTM2L, CLN8, MAPK6P4, CASKIN1, CST4, NYNRIN, PTPRS, THBD, SAMD4A, RP11-196D18.2, KCND1,
PRR36, POU3F3, RFX4, RP11-232D9.2, GTF2IP1, HCAR3, ATP1B2, VWA5B2, CXorf38, P2RX3, RP11-107C16.2, LPXN, SLC25A25, KLHL21, CH507-42P11.8, BLCAP, ATP5MFP3, SSPOP, ZIM2, ARHGAP23P1, LLGL1, TSPYL2, OR2AJ1, B3GAT1, LHX5,
AF196972.4, SETD1B, AMY2A, SRCIN1, KLK9, MAGEC1, MINK1, NRXN3, LMTK3, METTL22, POU3F2, RBM44, SLC18A2, ERAP2, HES6, ABCA12, DNAH7, RP11-284H12.1, NISCH, BTBD17, ARGFXP2, CNOT6LP1, AF011889.5, RP11-24B13.2, OTUD1
